Organism: Rattus norvegicus
Source: Alliance of Genome Resources disease annotations
Evidence codes: IEA electronic annotation

Associated genes (8):
- Atr (ATR checkpoint kinase): implicated via orthology, IEA based on ATR (Hsa)
- Kdm6a (lysine demethylase 6A): implicated via orthology, IEA based on KDM6A (Hsa)
- Kmt2c (lysine methyltransferase 2C): implicated via orthology, IEA based on KMT2C (Hsa)
- Ntrk3 (neurotrophic receptor tyrosine kinase 3): implicated via orthology, IEA based on NTRK3 (Hsa)
- Slc3a2 (solute carrier family 3 member 2): marker via orthology, IEA based on SLC3A2 (Hsa)
- Slc7a5 (solute carrier family 7 member 5): marker via orthology, IEA based on SLC7A5 (Hsa)
- Tp53 (tumor protein p53): marker via orthology, IEA based on TP53 (Hsa)
- Xrn2 (5'-3' exoribonuclease 2): implicated via orthology, IEA based on XRN2 (Hsa)

Further genes annotated to more specific terms (3):
- Uchl1 (ubiquitin C-terminal hydrolase L1)
- Mir155 (microRNA 155)
- Mtus1 (microtubule associated scaffold protein 1)

Disease: adenoid cystic carcinoma
An adenocarcinoma that is characterized by bands or cylinders of hyalinized or mucinous stroma separating or surrounded by nests or cords of small epithelial cells.
Identifier: DOID:0080202
Synonyms: adenocystic carcinoma; adenocystic carcinomas; adenoid cystic carcinomas; cylindroma; cylindromas
Parent terms: is a carcinoma; is a tonsil cancer
Child terms with annotated genes: salivary gland adenoid cystic carcinoma (3)
